Organism: Rattus norvegicus
Source: Alliance of Genome Resources disease annotations
Evidence codes: IEA electronic annotation

Associated genes (1):
- Tcof1 (treacle ribosome biogenesis factor 1): implicated via orthology, IEA based on TCOF1 (Hsa)

Disease: Treacher Collins syndrome 1
A Treacher Collins syndrome that has material basis in heterozygous mutation in the 'treacle' gene (TCOF1) on chromosome 5q32.
Identifier: DOID:0080789
Synonyms: TCOF1-RELATED CONDITION; TCOF1-RELATED DISORDERS; TCS1
Parent terms: is a Treacher Collins syndrome
